Organism: Mus musculus
Source: miEAA, miRBase Seed family mature

microRNAs (1):
- mmu-miR-409-3p

microRNA set: AAUGUUG
